cvt vesicle
Homo sapiens, Harmonizome dataset COMPARTMENTS Text-mining Protein Localization Evidence Scores

A cytosolic vesicle that is enclosed by a double membrane and is implicated in the cytoplasm to vacuole targeting pathway. These vesicles are found in the yeast S. cerevisiae, and contain vacuolar hydrolases, aminopeptidase I (Ape1p) and alpha-mannosidase (Ams1p). (Gene Ontology, GO_0033107)

Set type: cellular component
Association: protein-cellular component associations from automated text-mining of biomedical literature
Measurement: association by text-mining

Genes (12):
WIPI2 CCZ1B CCZ1 WIPI1 ATG4C SEC24B SEC13 CYTH1 VPS53 VPS52 VPS54 NSF
